Organism: Mus musculus
Source: RegNetwork

Targets (1):
Hoxa2

Regulator: Zdhhc16 (zinc finger, DHHC domain containing 16)
